GO term: chromosome, centromeric core domain
Species: Candida dubliniensis CD36
Database: Gene Ontology annotations
Description: The innermost portion of the centromeric region of a chromosome, encompassing the core region of a chromosome centromere and the proteins that bind to it.
Identifier: GO:0034506
Synonyms: chromosome, centromeric core region
Parent terms: is a chromosomal region; part of chromosome, centromeric region
Child terms with annotated genes: CENP-A containing chromatin (3)
Aspect: cellular component
Evidence codes: IEA electronic annotation

Genes annotated directly (3):
- TOP2 (DNA topoisomerase 2): located in, IEA
- SMC2 (condensin subunit): located in, IEA
- BUB1 (protein kinase): located in, IEA

Further genes annotated to more specific terms (3):
BRN1, GLC7, CD36_43600
